Organism: Saccharomyces cerevisiae S288C
Source: Saccharomyces Genome Database phenotype annotations

Genes whose perturbation gives this phenotype (6):
- MEC1 (protein kinase MEC1): null, classical genetics, 500 Gy irradiation from a Cs137 source PMID:16219777
- POL4 (DNA-directed DNA polymerase IV): null, classical genetics, significant and reproducible mild hypersensitivity to ionizing radiation; acts in a dominant negativ PMID:37070185; null, classical genetics, significant and reproducible mild hypersensitivity to ionizing radiation PMID:37070185
- RAD3 (TFIIH/NER complex ATP-dependent 5'-3' DNA helicase subunit RAD3): null, classical genetics, fast neutrons PMID:3887146
- RAD52 (recombinase RAD52): null, classical genetics, fast neutrons PMID:3887146
- SRS2 (DNA helicase SRS2): null, classical genetics, IR (200Gy) PMID:31142613
- UBP3 (mRNA-binding ubiquitin-specific protease UBP3): unspecified, classical genetics, series: 10, 20, 30, 40, 50, 75, and 100 krad of irradiation PMID:1710619

Phenotype: ionizing radiation resistance: decreased
The level of resistance to ionizing radiation.
